GO term: GPI mannosyltransferase activity
Species: Rattus norvegicus
Database: Gene Ontology annotations
Description: Catalysis of the transfer of an alpha-D-mannosyl residue from dolichol-P-mannose to GlcN-acyl-PI bearing 0-3 mannoses during formation of the GPI precursor.
Identifier: GO:0004376
Synonyms: glycolipid mannosyl transferase activity
Parent terms: is a mannosyltransferase activity
Child terms with annotated genes: dol-P-Man:Man(1)GlcN-acyl-PI alpha-1,6-mannosyltransferase activity (1); dol-P-Man:Man(2)GlcN-acyl-PI alpha-1,2-mannosyltransferase activity (1); dol-P-Man:Man(3)GlcN-acyl-PI alpha-1,2-mannosyltransferase activity (1); dol-P-Man:GlcN-acyl-PI alpha-1,4-mannosyltransferase activity (1)
Aspect: molecular function
Evidence codes: IEA electronic annotation

Genes annotated directly (2):
- Pigm (phosphatidylinositol glycan anchor biosynthesis, class M): enables, IEA
- Pigv (phosphatidylinositol glycan anchor biosynthesis, class V): enables, IEA

Further genes annotated to more specific terms (2):
Pigz, Pigb
